Organism: Mus musculus
Source: miEAA, NPInter mature

microRNAs (3):
- mmu-miR-361-5p
- mmu-miR-670-3p
- mmu-miR-7003-5p

microRNA set: Selm
